# No annotation - 5

Organism: Homo sapiens
Source: Harmonizome dataset CM4AI U2OS Cell Map Protein Localization Assemblies
Set type: biological term
Association: protein-biological term associations from integrated AP-MS interactions and IF imaging
Measurement: association by data aggregation

Genes (95):
PIGO TSG101 MAPK13 TNFAIP1 GON7 ACTL6B UTP20 INTS4 SUPT20H WEE1 SFR1 NUDT8 PRAG1 NOAZFP ERGIC2 NCAPD2 PCDH1 VGLL3 TYW1 DDX11 SMAD2 NTPCR ZNF397 SLX9 ETV6
ABCF3 SYDE2 CAMLG FKBP15 ATP13A3 PJA1 UBXN8 TSPYL6 P2RX6 NPR1 NKIRAS2 RNF213 STON2 NCOA4 ADAMTS12 LONP1 UTP6 MKI67 ELL3 INTS3 LRRC40 SPC24 ACSL1 PM20D1 SNAPC1
SLC1A3 P3H3 TENM2 HSBP1 DTWD1 IQSEC1 SLC6A15 MDN1 CCDC85C QTGAL LRWD1 ZNF622 FOXM1 ORC4 EIPR1 AMDHD2 WDCP DPH6 TSPYL1 RPAP2 TRAF6 DOLK PLOD2 MXRA8 OSMR
SNX30 UBE2T EXOC4 SGF29 ACOX1 FANCG ZNF696 CDK4 NOC2L ATXN7L2 PFDN2 PNMA6A WASL SNAPIN DDX24 PPP1R7 PACSIN1 PARP10 CEP85 MTUS1
